# Pericytes, bone marrow

Organism: Homo sapiens
Source: Human Reference Atlas ASCT+B tables
Organ: bone marrow

Gene markers (1):
RGS5

Protein markers (1):
- CSPG4 (chondroitin sulfate proteoglycan 4)

Located in: Bone marrow
